Transcription factor: ZNF346 (zinc finger protein 346)
Species: Homo sapiens
Database: ChEA3 tissue library, endocrine glands
Content: genes co-expressed with the factor in samples of this tissue

Co-expressed genes (300):
GLOD5, PIWIL4, ZFP69, SUDS3P1, RP11-829H16.5, AC068134.10, RPL6P7, ZNF502, HMGB1P41, YWHAZP4, HEXIM2, PGAM1P4, RP11-118D22.3, POLR3E, RP11-325E14.5, HSPA8P3, RP11-874G11.1, SPINK6, OR13C8, RP11-438P9.1, RPL23AP83, HIGD1AP18, CYP2D8P, RP11-386I14.3, RP11-429A20.2,
CTD-2384B9.1, TEX36, AC079809.2, GAPDHP20, RP11-615J4.4, AP000436.4, RP11-572M11.2, FGF20, GS1-531I17.3, RP11-708L7.7, OR7E23P, HAUS1P1, HMGB1P9, RP11-524L6.2, RP11-46P12.1, FAM32BP, RP11-266E8.2, RPL37P10, PCBP2P3, GNPATP, TRIM51, RP11-316E14.2, AC016700.4, CCT7P2, DNAAF11,
CT55, IL11RA, RP11-2C24.5, RP11-114H24.4, RP11-775J23.2, RP11-472I20.6, U82695.5, RP11-566K19.5, TM6SF2, PHB1P3, RP11-357G3.1, AC055876.1, RNF5P1, RP11-666O2.4, ZNF725P, RPL31P15, RP11-692C23.1, EEF1B2P4, RP4-800G7.1, EIF3KP2, HMGB3P6, BTF3P11, RP11-676M6.1, RP11-1259L22.2, PTP4A1P6,
KRT8P31, SMIM17, RP11-296E7.1, RP11-745I13.1, RP11-244F12.1, AL008723.1, FOXN1, ZNF587P1, MSTN, CATSPERT, SNRPCP3, RP1-159M24.1, AC096582.9, RP11-178C3.1, LL0XNC01-221F2.2, UBE2FP3, AC104304.4, RP11-549L6.2, RP1-101G11.2, RP5-1106E3.1, LA16C-60G3.8, YIPF7, RP1-288M22.1, RP11-613M5.1, CORT,
VDAC1P1, NDUFA5P2, FDPSP1, HCG9P5, LYPLA2P1, BRD7P1, RP11-526I8.2, AC078899.3, RP1-309K20.6, RP11-177C12.4, RPL7AP38, CTC-398G3.1, DPPA2, RP11-22C11.1, C1QBPP2, RP1-127B20.4, NPM1P12, HNRNPCP2, HIGD1AP12, UBA52P7, AC073465.3, MRRFP1, PRSS42P, XXBAC-B33L19.15, ALKBH3,
SIRT4, CLK2P1, TMEM177, RP11-696L21.2, RPS2P6, RPL7P5, AP000343.1, RP11-192C21.1, PRR22, TAFA4, RP11-173E2.1, MS4A5, NPM1P22, FAM181B, CBX3P1, RP11-404K5.2, PDCL3P6, SLC25A1P1, RP11-108K14.8, RP11-677M14.5, ZNF223, YJU2, ADAMTS7P1, NDUFB4P2, CLNS1A,
ZNHIT2, SUB1P1, AC006014.8, RPL9P30, RP11-360O19.5, RPL7P56, ST13P4, RP11-134K13.2, RP11-386G11.11, GPX6, XRCC6P1, STIMATE, PPIAP25, RP11-325L12.3, RPL12P14, LDHBP2, RPL23AP69, BRD7P4, HMGN2P40, RPL9P3, PPIAP15, RNF31, IMMTP1, YWHAZP6, HSP90AB6P,
LL0XNC01-16G2.1, AC091633.2, AC009237.5, CTC-287O8.1, ZNF423, CTD-2574D22.6, RP11-42D20.1, RPSAP45, NUP88, RP11-793I11.1, DUS2, AC068533.7, HSPE1P5, STIMATE-MUSTN1, KLK14, RPSAP8, NPM1P9, ERHP1, RFPL1, CDH10, RPL12P32, RPL12P42, RHOXF1P1, ZNF711, RP11-680H20.1,
CTD-2550O8.7, RPL7AP6, AC008427.2, GORASP2, EIPR1, ASTL, PSMA2P3, TRIM51JP, APOM, RP11-641C17.1, NDUFA5P11, URAHP, LYPLAL1, RP11-106M7.4, PDE6G, DDX12P, RP5-1061H20.3, RP11-325P15.2, HYAL3, GAPDHP73, PPIH, PPIAP1, MDH1B, RP11-93I21.2, EIF3LP1,
HNRNPA1P55, RPS27P15, HMGN5, RP4-583P15.14, CTD-2161E19.1, SLC35D2, USP26, MYL6P3, NT5DC4, KEAP1, RP11-524O24.2, PRAMEF1, ARL4AP2, CBY1, OXLD1, PTGDR2, G6PC2, C17orf100, SERP2, HACL2, RP11-424C20.2, PTPMT1, DUS4L, CRIPTO, PLCD4,
KLK13, RP11-12M9.3, RP11-108O10.8, RP11-578F21.10, BCS1L, AMY1B, CBX3P9, CTC-448F2.6, EXOC2, RP11-767L7.1, RP11-643G16.4, ALG1L1P, TRIT1, BEND6, GPX7, MORN1, NEFL, KRABD1, AMY1A, TOE1, RP11-90O23.1, CEP70, RPL23AP52, HSPA8P11, NOL8,
ZMYND12, GCHFR, PNMA3, RPS27P14, MIP, CTU2, DROSHA, TSPYL4, ATF4P1, ATF4P2, ZNF304, PRMT1P1, ZFP2, LAGE3, ZIK1, NPM1P38, EIF4A1P5, CROCC2, RP11-281J9.1, AC133965.1, RERGL, NFRKB, ARSF, ANKAR, RPL23AP78
